Organism: Homo sapiens
Source: BloodGen3 blood transcription modules
Method: co-expression across 16 blood transcriptome conditions

Genes (47):
MARCHF3 AARS2 ACTR5 ANKRD36B ARHGAP32 CHKB DKFZP586I1420 ERMARD EXOSC10 HNRNPR ILF3 KMT2A KNTC1 KRIT1 HS.154336 HS.193784 HS.520349 HS.561735 HS.561844 METTL17 MLLT10 MRI1 NSD1 NSUN5 NVL PEX1 PML PPP1R3E PRICKLE1
RORA SPTBN1 STIM2 TAGAP TCERG1 TCF4 TEX10 TFB1M TSPAN32 TUBGCP6 VAV1 VEZT VPS13A YJU2B ZBTB40 ZCCHC8 ZMYND8 ZNF26

Module: M16.45
Module aggregate: A3
